chemical compound accumulation: decreased (NAD(+))
Saccharomyces cerevisiae S288C, Saccharomyces Genome Database phenotype annotations

Parent terms: is a chemical compound accumulation: decreased

Genes whose perturbation gives this phenotype (9):
- POF1 (nicotinamide-nucleotide adenylyltransferase): null, classical genetics, slight decrease in NAD+ levels relative to wt, during nutrient-abundant early log phase but no chang PMID:41999890; overexpression, classical genetics, slight decrease in NAD+ levels relative to wt, during nutrient-abundant early log phase and nutrient PMID:41999890
- FUN26 (nucleoside transmembrane transporter FUN26): null, classical genetics, nicotinic acid free medium supplemented with nicotinamide ri, reduction in the nicotinamide riboside induced increase in NAD+; 36% PMID:18258590
- NRT1 (nicotinamide riboside transporter): null, classical genetics, nicotinic acid free medium supplemented with nicotinamide ri, reduction in the nicotinamide riboside induced increase in NAD+; 83% PMID:18258590
- NPT1 (nicotinate phosphoribosyltransferase): null, classical genetics PMID:17482543; null, classical genetics, significant reduction in NAD+ levels to about 10% of that observed in wt PMID:41999890; null, classical genetics, substantial reduction in NAD+ levels relative to that observed in wt PMID:41999890
- FLX1 (flavin adenine dinucleotide transporter FLX1): null, classical genetics, nonfermentable carbon source | stationary phase PMID:29902190
- NAT3 (peptide alpha-N-acetyltransferase complex B subunit NAT3): null, classical genetics PMID:32299909
- SMN1 (Smn1p): overexpression, classical genetics, reduction in the levels of NAD+ relative to wt cells PMID:35123996
- NMA1 (nicotinamide-nucleotide adenylyltransferase NMA1): null, classical genetics PMID:32299909; null, classical genetics, significant reduction in NAD+ levels relative to that observed in wt, during nutrient-abundant early PMID:41999890
- SPE1 (ornithine decarboxylase SPE1): null, classical genetics, nitrogen starvation, reduced levels of NAD+ in the nitrogen starved null mutant, suggesting disrupted energy metabolism s PMID:39117797
